Disease: invasive aspergillosis
Species: Mus musculus
Database: Alliance of Genome Resources disease annotations
Description: An aspergillosis that is a serious fungal infection of the lung with pneumonia caused by Aspergillus, which spreads to other parts of the body through bloodstream in patients with acute leukemia and recipients of tissue transplants. Clinical symptoms include pulmonary nodules and hemorrhage.
Identifier: DOID:0050073
Synonyms: Allergic Bronchopulmonary Mycoses; Allergic Bronchopulmonary Mycosis; Aspergilloses, Lung; Bronchopulmonary Aspergillose; Bronchopulmonary Aspergilloses; Bronchopulmonary Aspergillosis
Parent terms: is a aspergillosis; is a Invasive Fungal Infections
Child terms with annotated genes: pulmonary aspergilloma (1); allergic bronchopulmonary aspergillosis (9)
Evidence codes: IEA electronic annotation

Associated genes (26):
- Bpi (bactericidal permeablility increasing protein): marker via orthology, IEA based on BPI (Hsa)
- Ccl2 (C-C motif chemokine ligand 2): implicated via orthology, IEA based on Ccl2 (Rno)
- Cd209a (CD209a antigen): implicated via orthology, IEA based on CD209 (Hsa)
- Cd209b (CD209b antigen): implicated via orthology, IEA based on CD209 (Hsa)
- Cd209c (CD209c antigen): implicated via orthology, IEA based on CD209 (Hsa)
- Cd209d (CD209d antigen): implicated via orthology, IEA based on CD209 (Hsa)
- Cd209e (CD209e antigen): implicated via orthology, IEA based on CD209 (Hsa)
- Chia1 (chitinase, acidic 1): marker via orthology, IEA based on Chia (Rno)
- Chit1 (chitinase 1): implicated via orthology, IEA based on Chit1 (Rno)
- Cxcr3 (C-X-C motif chemokine receptor 3): marker via orthology, IEA based on CXCR3 (Hsa)
- Cyp2c29 (cytochrome P450, family 2, subfamily c, polypeptide 29): implicated via orthology, IEA based on CYP2C19 (Hsa)
- Cyp2c37 (cytochrome P450, family 2. subfamily c, polypeptide 37): implicated via orthology, IEA based on CYP2C19 (Hsa)
- Cyp2c38 (cytochrome P450, family 2, subfamily c, polypeptide 38): implicated via orthology, IEA based on CYP2C19 (Hsa)
- Cyp2c39 (cytochrome P450, family 2, subfamily c, polypeptide 39): implicated via orthology, IEA based on CYP2C19 (Hsa)
- Cyp2c50 (cytochrome P450, family 2, subfamily c, polypeptide 50): implicated via orthology, IEA based on CYP2C19 (Hsa)
- Dennd1b (DENN domain containing 1B): implicated via orthology, IEA based on DENND1B (Hsa)
- Fgf2 (fibroblast growth factor 2): implicated via orthology, IEA based on FGF2 (Hsa)
- Il1a (interleukin 1 alpha): implicated via orthology, IEA based on IL1A (Hsa)
- Il1b (interleukin 1 beta): implicated via orthology, IEA based on IL1B (Hsa)
- Itih4 (inter alpha-trypsin inhibitor, heavy chain 4): marker via orthology, IEA based on Itih4 (Rno)
- Lbp (lipopolysaccharide binding protein): marker via orthology, IEA based on LBP (Hsa)
- Mbl2 (mannose-binding lectin (protein C) 2): implicated via orthology, IEA based on MBL2 (Hsa)
- Plat (plasminogen activator, tissue): implicated via orthology, IEA based on PLAT (Hsa)
- Ptx3 (pentraxin related gene): marker via orthology, IEA based on PTX3 (Hsa) | implicated via orthology, IEA based on PTX3 (Hsa)
- Tlr4 (toll-like receptor 4): implicated via orthology, IEA based on TLR4 (Hsa)
- Vegfa (vascular endothelial growth factor A): implicated via orthology, IEA based on VEGFA (Hsa)

Further genes annotated to more specific terms (8):
Tlr9, Ccl17, H2-Eb2, H2-Eb1, Cftr, H2-Ab1, Ighe, Tnfrsf1a
